V-11294A
Homo sapiens, Probes & Drugs

Targets (4):
- PDE4D (phosphodiesterase 4D): biochemical pActivity 6.73
- PDE4A (phosphodiesterase 4A): biochemical pActivity 5.41
- PDE4C (phosphodiesterase 4C): biochemical pActivity 6.36
- PDE4B (phosphodiesterase 4B): biochemical pActivity 6.57
